# negative regulation of synaptic growth at neuromuscular junction (GO:0045886)

Organism: Drosophila melanogaster
Source: FlyEnrichr library GO Biological Process GeneRIF Predicted zscore
Set type: genes predicted for the term from their co-expression with genes already linked to it

Genes (31):
- alpha-Cat (alpha Catenin)
- CtBP (C-terminal Binding Protein)
- DCP2 (Decapping protein 2)
- disp (dispatched)
- Delta (delta)
- EcR (Ecdysone receptor)
- ed (echinoid)
- Eph (Eph receptor tyrosine kinase)
- Ephrin (ephrin)
- fj (four-jointed)
- fz (frizzled)
- Ino80 (INO80 complex subunit)
- Inx2 (Innexin 2)
- Inx3 (Innexin 3)
- jing (jing)
- kug (kugelei)
- N (Notch)
- Nipped-A (Nipped-A)
- nkd (naked cuticle)
- PlexB (Plexin B)
- pod1 (pod1 coronin)
- psq (pipsqueak)
- pzg (putzig)
- robo2 (roundabout 2)
- S (Star)
- shg (shotgun)
- sinu (sinuous)
- sstn (stepping stone)
- Tollo (tollo)
- trn (tartan)
- Wnt5 (Wnt oncogene analog 5)
